# Tendon Injuries

Organism: Mus musculus
Source: Rat Genome Database disease ontology annotations
Evidence codes: IDA direct assay; ISO sequence orthology

Injuries to the fibrous cords of connective tissue which attach muscles to bones or other structures.

Genes annotated directly (11):
- Acan (aggrecan): ISO PMID:19955224
- Col1a1 (collagen, type I, alpha 1): treatment, ISO PMID:20479531
- Egr1 (early growth response 1): treatment, ISO PMID:23519232
- Egr2 (early growth response 2): treatment, ISO PMID:23519232
- Fos (Fos proto-oncogene, AP-1 transcription factor subunit): treatment, ISO PMID:23519232
- Fosb (Fos B proto-oncogene, AP-1 transcription factor subunit): treatment, ISO PMID:23519232
- Gdf5 (growth differentiation factor 5): treatment, IDA PMID:16419971; ISO PMID:17507245
- Lrrc32 (leucine rich repeat containing 32): treatment, ISO PMID:35934780
- Mmp3 (matrix metallopeptidase 3): ISO PMID:23042903
- Postn (periostin, osteoblast specific factor): ISO PMID:23149902
- Rgs1 (regulator of G-protein signaling 1): treatment, ISO PMID:23519232

Further genes annotated to more specific terms (9):
- Ccn2 (cellular communication network factor 2)
- Fmod (fibromodulin)
- Hnf1b (HNF1 homeobox B)
- Lrp5 (low density lipoprotein receptor-related protein 5)
- Mfn2 (mitofusin 2)
- Mmp1a (matrix metallopeptidase 1a (interstitial collagenase))
- Mmp1b (matrix metallopeptidase 1b (interstitial collagenase))
- Ngf (nerve growth factor)
- Trem1 (triggering receptor expressed on myeloid cells 1)

Identifier: DOID:9008331
Synonyms: Tendon Injury
Parent terms: is a Wounds and Injuries
Child terms with annotated genes: Rotator Cuff Injuries (2); tendinitis (8)
